ZNF589
Homo sapiens, miEAA, NPInter mature

microRNAs (27):
hsa-miR-1236-3p, hsa-miR-424-3p, hsa-miR-516b-3p, hsa-miR-3168, hsa-miR-154-3p, hsa-miR-3117-3p, hsa-miR-3126-3p, hsa-miR-942-5p, hsa-miR-3065-3p, hsa-miR-1972, hsa-miR-148a-3p, hsa-miR-491-3p, hsa-miR-16-1-3p, hsa-miR-497-3p, hsa-miR-3144-3p, hsa-miR-3169, hsa-miR-645, hsa-miR-4263, hsa-miR-195-3p, hsa-miR-224-3p, hsa-miR-618, hsa-miR-516a-3p, hsa-miR-15b-3p, hsa-miR-15a-3p, hsa-miR-1915-3p,
hsa-miR-488-3p, hsa-miR-30b-3p
